# molybdate ion transmembrane transporter activity

Organism: Arabidopsis thaliana
Source: Gene Ontology annotations
Aspect: molecular function
Evidence codes: IBA biological aspect of ancestor; IDA direct assay; IEA electronic annotation; IMP mutant phenotype

Enables the transfer of molybdate (MoO4 2-) ions from one side of a membrane to the other. Molybdate is the bivalent anion derived from molybdic acid.

Genes annotated directly (2):
- MOT2 (sulfate transmembrane transporter): enables, IMP PMID:21815974; IEA; IBA
- MOT1 (molybdate transporter 1): enables, IDA PMID:18003916; IDA PMID:18454190; IEA; IBA

Genes annotated directly: enables, IEA (4):
AT4G27720, AT3G49310, AT1G64650, AT2G23093

Identifier: GO:0015098
Synonyms: molybdate transporter activity
Parent terms: is a transmembrane transporter activity
